Newcastle disease virus Miyadera/51: curated Gene Ontology annotations
Source: UniProt-GOA
Evidence codes: ISS sequence or structural similarity

host cell plasma membrane (cellular component, GO:0020002)
- HN (Hemagglutinin-neuraminidase): located in, ISS

virion membrane (cellular component, GO:0055036)
- HN: located in, ISS

exo-alpha-sialidase activity (molecular function, GO:0004308)
- HN: enables, ISS
